Organism: Homo sapiens
Source: miEAA, miRWalk GO mature

microRNAs (32):
hsa-miR-33a-5p, hsa-miR-128-3p, hsa-miR-34a-5p, hsa-miR-423-3p, hsa-miR-26a-5p, hsa-miR-92a-3p, hsa-miR-30c-5p, hsa-miR-16-5p, hsa-miR-26b-5p, hsa-miR-1226-3p, hsa-miR-30b-5p, hsa-miR-30a-5p, hsa-miR-183-5p, hsa-miR-7-5p, hsa-miR-335-5p, hsa-miR-148b-3p, hsa-miR-22-3p, hsa-let-7c-5p, hsa-let-7e-5p, hsa-miR-628-3p, hsa-miR-505-3p, hsa-miR-23b-3p, hsa-miR-205-5p, hsa-miR-15a-5p, hsa-miR-10a-5p,
hsa-miR-378a-3p, hsa-miR-221-3p, hsa-miR-130b-3p, hsa-miR-193b-3p, hsa-miR-320a-3p, hsa-miR-940, hsa-miR-130a-3p

microRNA set: GO0060444 branching involved in mammary gland duct morphogenesis
